# lymphatic malformation 3

Organism: Homo sapiens
Source: GenCC gene-disease validity submissions

Genes (1):
- GJC2 (gap junction protein gamma 2): strong (autosomal dominant, Labcorp Genetics (formerly Invitae)) PMID:20537300 PMID:21266381; moderate (autosomal dominant, G2P) PMID:20537300; strong (autosomal dominant, PanelApp Australia) PMID:19056803 PMID:20537300

Identifier: MONDO:0013278
